PurR iModulon
Staphylococcus aureus USA300, iModulonDB, dataset staph_precise165

Regulator: PurR
Function: AA/Nucleotide Metabolism
Category: regulatory
Overlap with the known regulon: precision 86%, recall 86%
Method: independent component analysis of an RNA expression compendium
Expression variance explained: 2.47%

Member genes:
- purA (USA300HOU_RS00085): adenylosuccinate synthetase [Nucleotide transport and metabolism]
- purE (USA300HOU_RS05300): 5-(carboxyamino)imidazole ribonucleotide mutase [Nucleotide transport and metabolism]
- purK (USA300HOU_RS05305): 5-(carboxyamino)imidazole ribonucleotide synthase [Nucleotide transport and metabolism]
- purC (USA300HOU_RS05310): phosphoribosylaminoimidazolesuccinocarboxamide synthase [Nucleotide transport and metabolism]
- purS (USA300HOU_RS05315): phosphoribosylformylglycinamidine synthase [Nucleotide transport and metabolism]
- purQ (USA300HOU_RS05320): phosphoribosylformylglycinamidine synthase subunit PurQ [Nucleotide transport and metabolism]
- purL (USA300HOU_RS05325): phosphoribosylformylglycinamidine synthase subunit PurL [Nucleotide transport and metabolism]
- purF (USA300HOU_RS05330): amidophosphoribosyltransferase [Nucleotide transport and metabolism]
- purM (USA300HOU_RS05335): phosphoribosylformylglycinamidine cyclo-ligase [Nucleotide transport and metabolism]
- purN (USA300HOU_RS05340): phosphoribosylglycinamide formyltransferase [Nucleotide transport and metabolism]
- purH (USA300HOU_RS05345): bifunctional phosphoribosylaminoimidazolecarboxamide formyltransferase/inosine monophosphate cyclohydrolase [Nucleotide transport and metabolism]
- purD (USA300HOU_RS05350): phosphoribosylamine--glycine ligase [Nucleotide transport and metabolism]
- guaC (USA300HOU_RS06800): guanosine monophosphate reductase [Nucleotide transport and metabolism]
- pbuG (USA300HOU_RS12190): NCS2 family permease [Function unknown]
